Gene set: TRPC4AP
Species: Homo sapiens
Database: Enrichr library BioPlex 2017
Set type: proteins that physically interact with the named protein or belong to its complex
Resource: http://bioplex.hms.harvard.edu/

Genes (26):
- CCDC6 (coiled-coil domain containing 6)
- CUL4A (cullin 4A)
- CUL4B (cullin 4B)
- DDA1 (DET1 and DDB1 associated 1)
- DDB1 (damage specific DNA binding protein 1)
- EPB41L5 (erythrocyte membrane protein band 4.1 like 5)
- HERC1 (HECT and RLD domain containing E3 ubiquitin protein ligase family member 1)
- INTS14 (integrator complex subunit 14)
- IQGAP1 (IQ motif containing GTPase activating protein 1)
- KDM4D (lysine demethylase 4D)
- KLC1 (kinesin light chain 1)
- LOC100290337
- MPZL1 (myelin protein zero like 1)
- NCOA1 (nuclear receptor coactivator 1)
- NOS1AP (nitric oxide synthase 1 adaptor protein)
- ODAPH (odontogenesis associated phosphoprotein)
- PRG2 (proteoglycan 2, pro eosinophil major basic protein)
- PRRC2A (proline rich coiled-coil 2A)
- PRRC2C (proline rich coiled-coil 2C)
- RBBP6 (RB binding protein 6, ubiquitin ligase)
- RNMT (RNA guanine-7 methyltransferase)
- SCAF11 (SR-related CTD associated factor 11)
- SETD2 (SET domain containing 2, histone lysine methyltransferase)
- SMCHD1 (structural maintenance of chromosomes flexible hinge domain containing 1)
- SULF2 (sulfatase 2)
- UNKL (unk like zinc finger)
